GO term: protein-glycine ligase activity
Species: Bos taurus
Database: Gene Ontology annotations
Description: Catalysis of the reaction: ATP + glycine + L-glutamyl-[protein] = ADP + glycyl-L-glutamyl-[protein] + H+ + phosphate.
Identifier: GO:0070735
Synonyms: protein glycylase activity
Parent terms: is a acid-amino acid ligase activity; is a catalytic activity, acting on a protein
Child terms with annotated genes: protein-glycine ligase activity, initiating (1); protein-glycine ligase activity, elongating (1)
Aspect: molecular function
Evidence codes: IEA electronic annotation

Genes annotated directly (2):
- TTLL10 (tubulin tyrosine ligase like 10): enables, IEA
- TTLL8 (tubulin tyrosine ligase like 8): enables, IEA
